GO term: membrane protein proteolysis
Species: Drosophila melanogaster
Database: Gene Ontology annotations
Description: The proteolytic cleavage of a transmembrane protein leading to the release of its intracellular or ecto-domains.
Identifier: GO:0033619
Parent terms: is a proteolysis
Child terms with annotated genes: membrane protein ectodomain proteolysis (9); membrane protein intracellular domain proteolysis (5)
Aspect: biological process
Evidence codes: IBA biological aspect of ancestor

Genes annotated directly (2):
- SppL (Signal peptide peptidase-like): involved in, IBA
- Spp (Signal peptide peptidase): involved in, IBA

Further genes annotated to more specific terms (10):
aph-1 Kul kuz Meltrin Nct pen-2 Psn S2P sona Tace
